Disease: Epilepsy, Rolandic
Species: Homo sapiens
Database: DisGeNET, all sources
UMLS: C0376532
Class: Disease or Syndrome

Score 0.3 or more (3):
- GRIN2A (glutamate ionotropic receptor NMDA type subunit 2A)
- SRPX2 (sushi repeat containing protein X-linked 2)
- GABRG2 (gamma-aminobutyric acid type A receptor subunit gamma2)

Score 0.1 to 0.3 (31):
KCNQ3, SCN1A, SCN9A, RBFOX1, RBFOX3, ASAH1, SCARB2, CHD2, CSTB, GRIN1, RELN, SCN1B, SCN2A, SLC2A1, SLC6A1, SPTAN1, EPM2A, DEPDC5, PLCB1, SZT2, CNTNAP2, IER3IP1, CPA6, TBC1D24, PCDH19,
KCNT1, SNIP1, STRADA, PRICKLE2, SCN1A-AS1, SIK1B

Score below 0.1, mostly text-mined (12):
ELP4 KCNQ2 ATP1A2 FMR1 ELP1 SLC12A6 SEMA3C RBFOX2 DISC1 SHANK3 MDGA2 ECT
